# striatal

Organism: Homo sapiens
Source: Harmonizome dataset GeneRIF Biological Term Annotations
Set type: biological term
Association: gene-biological term associations from literature-supported statements describing functions of genes
Measurement: association by literature curation

Genes (68):
- APP (amyloid beta precursor protein)
- PVALB (parvalbumin)
- NOS3 (nitric oxide synthase 3)
- NTRK2 (neurotrophic receptor tyrosine kinase 2)
- CNTF (ciliary neurotrophic factor)
- PDYN (prodynorphin)
- PAX6 (paired box 6)
- DLX1 (distal-less homeobox 1)
- TH (tyrosine hydroxylase)
- SNCA (synuclein alpha)
- PDE10A (phosphodiesterase 10A)
- SLC6A3 (solute carrier family 6 member 3)
- GNAL (G protein subunit alpha L)
- CALB1 (calbindin 1)
- TOR1A (torsin family 1 member A)
- BCL11B (BCL11 transcription factor B)
- PPP1R1B (protein phosphatase 1 regulatory inhibitor subunit 1B)
- PSME3 (proteasome activator subunit 3)
- SGK1 (serum/glucocorticoid regulated kinase 1)
- LRRK2 (leucine rich repeat kinase 2)
- CASP9 (caspase 9)
- HTR2A (5-hydroxytryptamine receptor 2A)
- HTR2C (5-hydroxytryptamine receptor 2C)
- OPRM1 (opioid receptor mu 1)
- ALOX15 (arachidonate 15-lipoxygenase)
- GABRA1 (gamma-aminobutyric acid type A receptor subunit alpha1)
- PRKAA1 (protein kinase AMP-activated catalytic subunit alpha 1)
- HTRA2 (HtrA serine peptidase 2)
- CREB1 (cAMP responsive element binding protein 1)
- PINK1 (PTEN induced kinase 1)
- RASD2 (RASD family member 2)
- ADAR (adenosine deaminase RNA specific)
- GRIN2B (glutamate ionotropic receptor NMDA type subunit 2B)
- SLC18A2 (solute carrier family 18 member A2)
- CNR1 (cannabinoid receptor 1)
- GSX2 (GS homeobox 2)
- FGF2 (fibroblast growth factor 2)
- SLC25A19 (solute carrier family 25 member 19)
- BDNF (brain derived neurotrophic factor)
- ALOX12 (arachidonate 12-lipoxygenase, 12S type)
- SLC2A1 (solute carrier family 2 member 1)
- SOD1 (superoxide dismutase 1)
- PER2 (period circadian regulator 2)
- PDE8B (phosphodiesterase 8B)
- PRKN (parkin RBR E3 ubiquitin protein ligase)
- DRD2 (dopamine receptor D2)
- LEP (leptin)
- CALB2 (calbindin 2)
- FAAH (fatty acid amide hydrolase)
- NGFR (nerve growth factor receptor)
- VEGFA (vascular endothelial growth factor A)
- DRD3 (dopamine receptor D3)
- NOS1 (nitric oxide synthase 1)
- COMT (catechol-O-methyltransferase)
- DRD1 (dopamine receptor D1)
- IFNA1 (interferon alpha 1)
- GNB3 (G protein subunit beta 3)
- NR4A2 (nuclear receptor subfamily 4 group A member 2)
- GRM5 (glutamate metabotropic receptor 5)
- ADORA2A (adenosine A2a receptor)
- ARRB2 (arrestin beta 2)
- CASP3 (caspase 3)
- MC4R (melanocortin 4 receptor)
- HTT (huntingtin)
- MZF1 (myeloid zinc finger 1)
- PCDH10 (protocadherin 10)
- SERPINF1 (serpin family F member 1)
- PSEN1 (presenilin 1)
